Transcription factor: CDX1 (caudal type homeobox 1)
Species: Homo sapiens
Database: ChEA3 tissue library, heart
Content: genes co-expressed with the factor in samples of this tissue

Co-expressed genes (300):
MMP9, CTD-2311M21.2, RFPL2, VENTX, SHISA6, RPL13P12, SH3BP1, NKD1, UPK1A, COCH, HOXA1, DRC7, RP11-465B22.3, MSX1, EVX1, CER1, MIXL1, DKK4, APOBEC3B, GJB3, DLL3, ENHO, WNT3, FGF17, EXOC3L2,
FAM86B3P, WNT3A, GPR55, TM4SF19, TNS4, MSGN1, BEAN1, NTS, TMEM265, RELT, OVOL1, ATG9B, KCTD14, MANEAL, SLX1B, MMP25, TBXT, TBX6, FTH1P16, CTD-2574D22.6, SLC44A3-AS1, CCDC86, RP11-215P8.1, FAM86C1P, MACC1,
SHISAL2B, FLVCR2, TMEM191A, SP5, SLC6A17, CHGA, TUBBP5, MRPS2, PCED1B, KCNE3, LZTS1, TUBA1C, GFER, MRGPRF, POLR1H, SCG3, OR2A20P, FADD, TPBGL, NOTUM, HMX1, HAUS5, MEPE, MESP2, ANKRD13C-DT,
SYP, LRRC37A11P, ABHD11, FAM86B1, GSC, KCNE5, DNMT3L, RECQL4, TMEM102, LLNLF-173C4.1, MAPK8IP1, CD99P1, NOL12, AGAP7P, FAM157A, RAET1L, ESPN, EEF2KMT, NUS1P2, ATG101, BICDL2, RP3-337H4.6, RP11-274B21.12, FAM86HP, PHKG2,
GRPR, GPN1, PCBP2, FAM86EP, OVCA2, RNF2P1, CDK3, GCSHP5, RP11-425L10.1, MYG1, ALDH3A1, ATP2C2, DNAAF4, OIP5, RP3-461F17.3, KDM8, RPL23AP65, RIOX1, RP11-434D12.1, SERHL2, NRN1L, DGCR5, GLYCTK, HNRNPCP2, PRSS21,
GBGT1, SLX1A, CDIPTOSP, CPO, ASCL5, CHST4, RFPL3S, FAM86FP, SYNE4, CSAG2, STRIP1, ALX3, RCL1, STPG4, KRT8P47, SUV39H1, GRP, ABHD16A, RPL13AP6, PHF24, ZNF341, HSD11B2, PIGBOS1, FAM187A, RP3-370M22.8,
MRPL36, XXBAC-BPG32J3.20, ATP6V0D2, HNRNPA1P7, RPS15P5, IMPA1P1, IL36RN, FKBP4, AC005752.10, ENO4, SULT1A3, DNAAF19, UCHL3, CH17-478G19.2, CXorf49, CXorf49B, TMEM191B, CD48, RP11-211N8.3, HLA-J, CALHM6, ERLEC1P1, RBFA, ALDH3B2, C3orf85,
DEFB109D, KRT4, RASA4DP, FUT4, UGT2B11, DPYS, LY6D, DMBT1, CTD-2116N17.1, MSH5-SAPCD1, RBM8B, CCDC175, CH17-385C13.2, F11, RP11-108M9.5, RP11-23J9.6, SAPCD1, GFOD3P, NPM1P23, RP11-464D20.2, TRGV2, AC000095.12, VPS11, SLC12A5, RP11-343C2.9,
KRT13, UGT1A6, SCEL, GS1-259H13.13, PCBP2P1, AC016582.2, RP11-643G16.4, SYNJ2BP-COX16, RPL23AP74, KRT6C, ULK4P1, TRGV1, RP1, RP11-141C7.5, MT1DP, SRD5A2, FAM25A, DEFB109B, HCG22, RP11-403P17.5, FAM3D, BMS1P21, ZNF705A, CATSPERZ, AC090958.5,
OFD1P6Y, TRIM26BP, SRP54-AS1, ERICH2, PPP1R2P1, PFN1P3, LYPD8, SLC25A24P1, RP11-403I13.4, DPPA2P4, PTMAP4, TMEM238L, AC131097.4, SAA4, TMEM61, RNASE3, CTD-2285G11.1, DRC11L, RPS21P4, RNF186, RP11-84A14.6, BCAS1, CD177, RP11-885B4.2, RP11-551L14.8,
SAA2-SAA4, XX-FW81066F1.2, TP53TG3, NUDT14, PTP4A1P6, SFTA3, RP11-475I24.9, RFPL1, OR6U2P, RP11-343C2.7, RP11-262H14.11, RP11-131M6.1, FAM91A3P, RP11-495P10.10, REG3G, UGT2A3, RP5-937E21.8, CTC-295J13.3, AC018804.6, SNX18P26, FAM187B2P, RP11-346J10.2, OR2A1, TAT, AC144568.4,
SCGB1A1, KCNE2, SPDYE18, RP11-382B18.5, GLUD1P2, FAM25BP, KRT6A, AC018735.1, CCDC179, MGAM2, SIGLEC22P, RP11-472I20.5, OR4N2, HSFY2, RP11-605P22.1, RP11-145E5.5, C3orf80, PARP4P3, FAM238A, RP3-465N24.5, CTD-2547E10.6, ANKRD18DP, AP005242.1, SERGEF, NBPF5P
